Organism: Rattus norvegicus
Source: Rat Genome Database disease ontology annotations
Evidence codes: ISO sequence orthology

Genes annotated directly (1):
- Ank2 (ankyrin 2): ISO from ClinVar PMID:25363760

Disease: long QT syndrome 4
A long QT syndrome that has material basis in heterozygous mutation in the ANK2 gene on chromosome 4q25-q26.
Identifier: DOID:0111701
Synonyms: LQT4
Parent terms: is a autosomal dominant disease; is a long QT syndrome
